Organism: Homo sapiens
Source: ChEA3 tissue library, adipose
Content: genes co-expressed with the factor in samples of this tissue

Co-expressed genes (300):
PPP1R35, PRPF31, RNF126, RPS6KB2, WDR24, BCL7C, ZBTB45, CFAP410, OGFOD2, TEN1, ARMC5, CHMP6, ZNF593, VPS51, CCNQ, MAZ, ZNF747, JMJD8, AK1, HGS, OR7E38P, NUDT22, E4F1, CACFD1, LIAT1,
PELI3, EEF1D, RP11-195F19.5, NCK2, FBXL19, SIX5, MBLAC1, SPNS1, PPP1R16A, SLX1A, ESS2, ORAI3, DEXI, OPLAH, CEP131, STUB1, SRA1, MAPK8IP1, NEURL4, PICK1, ARL6IP4, MYG1, GRAMD1A, ATG101, EIF6,
MRPS2, NUBP2, CCDC183, E2F4, TMEM191A, SLC25A1P5, MRPL36, GFER, MROH1, MED27, NRN1L, TMEM258, VPS9D1, RAB43, OVCA2, EDC4, ATP13A2, DEF8, BAHD1, RAB1B, KLC2, POLDIP2, ALKBH6, FAM110A, TEN1-CDK3,
ZBTB17, TRIOBP, C16orf95, TP53I13, DNASE1L2, KDM8, CORO1B, FAM187A, C6orf47, AC245100.1, SMIM26, TMEM256-PLSCR3, TMEM102, MTX1, ZBTB32, RIOX1, MTLN, SLX1B, FKBP4, MYL6B, C14orf93, ZSWIM8, EIF2B2, FBXL22, MANEAL,
LRRC45, ABHD16A, PINK1, SGTA, U47924.6, RPL13AP7, PHKG2, IMP3, NAPRT, WDR81, DENND6B, H1-10, CSNK1G2, TRMT1, BANP, ARHGEF19, RAB3A, POLRMT, EMC9, IQCH, PPP1R9B, FAM86HP, NAA60, ZBED1, PLA2G15,
RP11-81A22.5, AC241585.1, NOL12, LMNTD2, TXNRD2, FIGNL2, GPR162, TSTD3P, CENPBD2P, ZNF316, RP11-104G3.2, PTRH1, RAMACL, RAET1G, OS9, RNF215, RUSC1, SORD2P, NELFB, AP1B1, SMCO4, H2BP2, TOMM40, RBM10, ADAD2,
TRIM7, ZNF282, TCP10L, RABL6, RPL13P12, ADRM1, LZTS2, GRTP1, NME2, FAM86C1P, SMIM10L2B, KCTD11, SVIL2P, CROCCP2, NUPR2, RFX4, SUV39H1, RP11-434D12.1, GPAA1, DDX54, RP11-206L10.8, MGAT2, POMT1, CCDC86, SYNJ2BP-COX16,
TMEM191B, MISFA, RECQL4, FADD, SCYL1, SERGEF, ZNRD2, NTHL1, FZR1, COPE, KCTD14, NDUFV2, RAB40B, NRXN2, GS1-259H13.13, HMG20B, LRRC74BNL, C20orf204, RPS10P2, RP11-464D20.2, CNIH2, RP11-274B21.12, CIAO3, ZFTA, LINC03124,
RPL23AP65, TRMT2A, PYY2, PGP, GPS1, GALK1, TAB1, FAM86FP, FOXK2, BRD3OS, AC093724.2, PKD1L3, PFKL, ANG, RP11-108M9.5, ZNF598, SORD, SHISA5, RPS10, MDP1, RP11-505K9.4, CH17-478G19.2, MRPL46, ZNF174, OR7E14P,
RCC1L, NUTF2, ZNRF2P2, RPL23AP53, HSPBP1, DVL1, DAGLA, AXIN1, SCRIB, RP11-111F5.5, POLR1H, ALX3, MKRN3, RP11-763B22.3, MZT2A, TBL3, NBDY, MTA1, PGLS, FSIP1, CBR3, SLC50A1, STRIP1, RP11-27I1.4, ATE1OSP,
MYADML2, TXNL4B, NOC4L, H3-7, TTC36, FTH1P16, RPL23AP74, PHF24, RP11-425L10.1, POLD4, RP11-96L14.7, TGFBR3L, PCBP4, ZDHHC4, PRIM2, RP11-264F23.1, ZNF74, ALDH3B1, TMEM61, SMURF2P1, WASHC2FP, H3P4, NDUFV2P1, AMPD2, RP11-834C11.7,
SGSM3, H1-12P, JOSD2, UBXN6, ZBTB45P2, YPEL4, CPTP, KATNB1, CDIPTOSP, C16orf46, TMEM161A, NUDT14, EHMT2, GPS2, RPL23AP2, STK11, KCNC2, WASHC2EP, EMG1, CAVIN3, YJU2, PRRT3, INTS11, CATSPERZ, RP11-74C1.2

Transcription factor: ZNF205 (zinc finger protein 205)
